protein lipidation (GO:0006497)
Saccharomyces cerevisiae, YeastEnrichr library GO Biological Process 2018

Set type: genes annotated to a Gene Ontology biological process

Genes (42):
- TED1 (Ted1p)
- ATG4 (cysteine protease ATG4)
- GPI15 (phosphatidylinositol N-acetylglucosaminyltransferase GPI15)
- PFA5 (palmitoyltransferase PFA5)
- GPI1 (phosphatidylinositol N-acetylglucosaminyltransferase)
- AKR1 (palmitoyltransferase AKR1)
- ATG16 (Atg16p)
- PGA1 (Pga1p)
- GPI19 (phosphatidylinositol N-acetylglucosaminyltransferase GPI19)
- PBN1 (Pbn1p)
- PER1 (Per1p)
- ATG5 (Atg5p)
- GPI11 (mannose-ethanolamine phosphotransferase GPI11)
- ATG12 (Atg12p)
- ATG18 (phosphoinositide binding protein ATG18)
- GPI12 (N-acetylglucosaminylphosphatidylinositol deacetylase)
- HSV2 (phosphatidylinositol-3,5-bisphosphate binding protein HSV2)
- SMP3 (glycosylphosphatidylinositol-alpha 1,2 mannosyltransferase)
- SPT14 (phosphatidylinositol N-acetylglucosaminyltransferase SPT14)
- ERI1 (Eri1p)
- ERF2 (palmitoyltransferase ERF2)
- AKR2 (putative palmitoyltransferase AKR2)
- MCD4 (mannose-ethanolamine phosphotransferase MCD4)
- GUP1 (O-acyltransferase)
- SWF1 (palmitoyltransferase SWF1)
- ATG3 (Atg3p)
- ATG7 (Atg7p)
- CWH43 (Cwh43p)
- GPI18 (GPI-anchor transamidase GPI18)
- PFA3 (palmitoyltransferase PFA3)
- ARV1 (sterol homeostasis protein ARV1)
- GPI14 (glycosylphosphatidylinositol-alpha 1,4 mannosyltransferase I)
- SHR5 (Shr5p)
- GWT1 (glucosaminyl-phosphotidylinositol O-acyltransferase)
- CDC1 (putative lipid phosphatase CDC1)
- GPI10 (putative glycosylphosphatidylinositol-alpha 1,2 mannosyltransferase)
- DPM1 (dolichyl-phosphate beta-D-mannosyltransferase)
- PFA4 (palmitoyltransferase PFA4)
- GPI2 (phosphatidylinositol N-acetylglucosaminyltransferase)
- ATG21 (Atg21p)
- GPI13 (mannose-ethanolamine phosphotransferase GPI13)
- LAS21 (mannose-ethanolamine phosphotransferase LAS21)
